unc-62 (Homeobox protein unc-62) (part 1 of 3)
Caenorhabditis elegans, TF2DNA, genes with a predicted binding site upstream

Predicted targets (8875):
21ur-10032, 21ur-10109, 21ur-11429, 21ur-11728, 21ur-12313, 21ur-12634, 21ur-14652, 21ur-14777, 21ur-14916, 21ur-15364, 21ur-15405, 21ur-15455, 21ur-15540, 21ur-15639, 21ur-181, 21ur-2108, 21ur-4153, 21ur-9334, 2RSSE.2, 6R55.2, aagr-2, aagr-3, aaim-1, aak-1, aakb-2,
aakg-5, aap-1, aars-1, aass-1, aat-1, aat-3, aat-6, aat-7, aat-9, aatf-1, abcf-1, abcf-2, abcf-3, abcx-1, abhd-14, abhd-5.1, abhd-5.2, abi-1, abl-1, abt-6, abts-2, abts-3, abts-4, abu-11, abu-14,
abu-15, abu-2, abu-7, AC3.12, AC7.3, AC8.10, AC8.3, acbp-1, acbp-4, acbp-6, acc-2, acc-4, acd-2, acd-3, acd-5, acdh-12, acdh-13, acdh-2, acdh-3, ace-2, acin-1, acl-13, acl-14, acl-3, acl-8,
acl-9, acly-1, acn-1, aco-1, aco-2, acox-1.1, acox-1.2, acox-1.3, acox-1.5, acp-6, acr-10, acr-12, acr-14, acr-17, acr-19, acr-21, acr-23, acr-3, acr-5, acr-7, acr-9, acs-1, acs-11, acs-14, acs-15,
acs-16, acs-18, acs-20, acs-3, acs-4, acs-5, acs-6, acs-7, act-5, actl-1, acy-3, adal-1, add-1, adk-1, adm-2, ador-1, adpr-1, ads-1, adsl-1, adt-1, adt-3, aex-2, aex-3, aex-5, aexr-1,
affl-1, afmd-1, afmd-2, age-1, agef-1, agns-1, ags-3, ahr-1, ain-1, aip-1, aipl-1, aipr-1, air-1, air-2, ajm-1, aka-1, akt-2, aldo-1, alg-2, alg-4, algn-1, algn-11, algn-14, algn-2, algn-8,
algn-9, alh-3, alh-4, alh-5, alh-6, alr-1, aman-1, amn-1, ampd-1, amph-1, amt-1, amt-3, amx-1, amx-2, ani-1, anp-1, apa-2, apc-11, apc-2, ape-1, apl-1, appg-1, appg-2, apr-1, aprt-1,
aps-1, aps-3, aptf-1, aptf-4, apx-1, aqp-11, aqp-3, aqp-6, aqp-9, arc-1, arcp-1, arf-1, arf-5, arg-1, ari-1.3, ark-1, arl-1, arl-6, arl-8, arle-14, arp-11, arrd-1, arrd-11, arrd-12, arrd-13,
arrd-14, arrd-28, arrd-4, arrd-7, art-1, arv-1, arx-2, arx-3, arx-6, asah-1, asb-1, asb-2, ascc-1, asd-1, asg-2, asic-1, asm-1, asm-2, asm-3, asna-2, asns-1, asns-2, asp-1, asp-16, asp-2,
asp-4, asp-6, asp-8, asp-9, atat-2, ate-1, atf-2, atf-4, atf-7, atfs-1, atg-16.2, atg-4.1, atg-5, atgp-1, atgp-2, athp-1, athp-3, atic-1, atl-1, atln-1, atn-1, atp-2, atp-3, atx-3, axl-1,
B0001.5, B0001.8, B0024.15, B0024.18, B0024.3, B0024.4, B0025.4, B0025.5, B0034.2, B0034.7, B0035.15, B0041.1, B0041.5, B0198.2, B0205.1, B0205.13, B0207.1, B0207.11, B0207.2, B0207.5, B0207.6, B0212.6, B0218.5, B0218.7, B0228.7,
B0228.9, B0238.13, B0244.6, B0244.7, B0250.18, B0250.7, B0252.1, B0252.3, B0261.5, B0261.6, B0272.4, B0280.2, B0280.7, B0280.9, B0281.1, B0281.5, B0281.6, B0302.5, B0303.14, B0303.7, B0310.2, B0334.20, B0348.1, B0361.3, B0361.4,
B0379.6, B0393.4, B0393.8, B0393.9, B0395.3, B0403.5, B0403.6, B0410.1, B0410.3, B0416.2, B0416.7, B0432.6, B0432.9, B0454.26, B0454.8, B0457.4, B0457.6, B0464.6, B0464.9, B0478.3, B0491.6, B0495.5, B0495.9, B0496.2, B0496.6,
B0507.2, B0507.7, B0507.8, B0511.11, B0511.12, B0511.6, B0545.4, B0546.4, B0546.5, B0554.3, B0554.5, B0563.1, B0563.18, B0563.6, B0563.9, bag-1, bah-1, bas-1, bath-10, bath-2, bath-31, bath-36, bath-39, bath-4, bath-40,
bath-42, bath-47, bath-9, baz-2, bbs-4, bbs-8, bcas-2, bcl-11, bcl-7, bcmo-1, bcs-1, BE10.1, BE10.3, bec-1, best-10, best-12, best-14, best-15, best-16, best-17, best-18, best-19, best-2, best-20, best-21,
best-24, best-25, best-26, best-6, bgnt-1.2, bgnt-1.3, bgnt-1.5, bicd-1, bkip-1, bli-1, bli-3, bli-5, bli-6, blmp-1, blos-1, blos-2, blos-4, blos-7, bmy-1, bpl-1, bpnt-1, bra-2, brc-1, brd-1, bre-2,
btb-12, btb-15, btb-16, btb-17, btb-19, btb-2, btb-21, btb-6, btbz-2, bub-3, bud-31, bus-12, bus-18, bus-19, bus-2, bus-22, bus-24, bus-28, bus-4, byn-1, C01A2.9, C01B10.9, C01B4.7, C01B4.8, C01C10.2,
C01C4.2, C01F1.5, C01F1.6, C01G10.1, C01G10.14, C01G10.17, C01G10.18, C01G12.16, C01G12.3, C01G12.9, C01G5.3, C01G5.4, C01G6.3, C01G6.9, C01H6.3, C01H6.4, C02B8.1, C02B8.12, C02B8.3, C02D5.2, C02D5.4, C02F12.8, C02F4.4, C02F4.5, C02F5.12,
C02F5.3, C02G6.3, C02H6.1, C03A3.2, C03A3.3, C03A7.12, C03A7.13, C03B1.1, C03B1.14, C03B1.3, C03B8.3, C03C10.2, C03C10.5, C03C10.7, C03E10.1, C03E10.3, C03G5.14, C03G6.17, C03H12.1, C03H5.4, C03H5.9, C04A11.1, C04A11.2, C04A11.5, C04A2.15,
C04B4.1, C04B4.2, C04B4.5, C04C3.9, C04E12.2, C04E12.5, C04E6.4, C04E7.1, C04E7.3, C04E7.4, C04E7.5, C04F12.16, C04F12.6, C04F12.7, C04F5.2, C04F5.8, C04F6.7, C04G2.5, C04G6.11, C04G6.2, C04G6.4, C04G6.6, C04H5.1, C05B5.1, C05B5.12,
C05B5.16, C05B5.2, C05B5.4, C05C10.7, C05C10.8, C05C12.1, C05C12.6, C05C8.7, C05C9.2, C05C9.3, C05D10.4, C05D11.13, C05D12.2, C05D12.3, C05D12.4, C05D9.4, C05D9.7, C05E11.2, C05E11.3, C05E11.6, C05E11.7, C05E4.12, C05E4.15, C05E4.7, C05G5.3,
C05G5.7, C06A1.6, C06A1.7, C06A5.12, C06A5.3, C06A5.8, C06A6.2, C06B3.1, C06B3.16, C06B3.6, C06B3.7, C06B8.7, C06C3.12, C06C3.9, C06E1.7, C06E2.1, C06E2.2, C06E2.9, C06E4.2, C06E7.2, C06E7.88, C06E8.5, C06G1.5, C06G3.3, C06H5.12,
C06H5.14, C07A12.18, C07A9.10, C07A9.12, C07A9.5, C07A9.9, C07B5.2, C07B5.8, C07D10.5, C07D10.6, C07E3.4, C07E3.8, C07G3.10, C07H6.2, C07H6.9, C08B11.9, C08B6.14, C08B6.2, C08B6.6, C08E3.14, C08E3.15, C08E8.10, C08E8.2, C08E8.6, C08E8.9,
C08F1.11, C08F1.6, C08F11.10, C08F11.12, C08F11.3, C08F8.13, C08F8.15, C08G5.1, C08G9.2, C08H9.15, C08H9.18, C09B7.2, C09B8.8, C09B9.2, C09D4.4, C09E7.6, C09E7.9, C09F12.3, C09F5.1, C09F9.1, C09G1.2, C09G12.17, C09G12.5, C09G4.4, C09G9.1,
C09H10.5, C09H5.7, C10A4.10, C10A4.13, C10A4.3, C10A4.4, C10A4.6, C10A4.9, C10B5.3, C10C5.3, C10C5.5, C10C6.7, C10E2.2, C10E2.4, C10G11.1, C10G11.10, C10G8.3, C10G8.8, C11D2.4, C11E4.6, C11G10.1, C11G10.2, C11H1.7, C11H1.8, C12D12.3,
C12D12.4, C12D5.10, C12D5.4, C12D5.9, C12D8.13, C13A2.10, C13A2.7, C13A2.9, C13B4.1, C13B9.2, C13C4.8, C13F10.6, C13G5.2, C14A11.5, C14A11.6, C14A4.6, C14A6.12, C14A6.3, C14A6.6, C14A6.8, C14B4.2, C14C11.7, C14C6.3, C14C6.7, C14E2.1,
C14E2.3, C14E2.4, C14E2.5, C14F11.7, C14H10.2, C14H10.3, C15A11.4, C15A11.7, C15B12.3, C15B12.4, C15B12.8, C15C7.4, C15C8.7, C15C8.8, C15F1.1, C15F1.2, C15F1.5, C15F1.8, C15H7.4, C15H9.11, C15H9.2, C15H9.9, C16A11.2, C16A11.7, C16A3.6,
C16B8.2, C16C10.4, C16C10.8, C16C4.1, C16C4.17, C16C8.10, C16C8.19, C16C8.21, C16C8.7, C16C8.9, C16D2.1, C16D9.3, C16D9.4, C16D9.6, C16D9.8, C17A2.7, C17B7.10, C17B7.2, C17B7.3, C17B7.8, C17B7.9, C17C3.9, C17D12.5, C17E4.10, C17F4.11,
C17F4.2, C17F4.3, C17F4.8, C17G1.5, C17G10.3, C17G10.6, C17G10.7, C17H11.1, C17H11.4, C17H12.12, C17H12.3, C17H12.6, C17H12.8, C18A11.6, C18A3.7, C18B10.6, C18B2.3, C18B2.5, C18C4.7, C18D4.4, C18D4.8, C18E3.3, C18E3.4, C18E9.7, C18E9.8,
C18F10.2, C18G1.1, C18G1.8, C18H2.2, C18H2.3, C18H7.10, C18H7.14, C18H7.4, C18H7.5, C18H7.6, C18H9.1, C18H9.5, C18H9.6, C23G10.5, C23G10.7, C23H5.12, C23H5.15, C24A11.1, C24A3.1, C24A3.4, C24A3.9, C24A8.5, C24B5.4, C24B9.3, C24D10.2,
C24D10.5, C24H10.2, C24H10.3, C24H11.1, C24H11.2, C24H12.10, C24H12.12, C24H12.4, C24H12.7, C24H12.8, C25A1.16, C25A11.1, C25A11.2, C25A8.5, C25D7.5, C25E10.12, C25E10.13, C25F6.6, C25F9.10, C25F9.11, C25F9.13, C25F9.14, C25F9.5, C25F9.6, C25G4.2,
C25G4.3, C25G4.7, C25G6.3, C25H3.15, C25H3.16, C25H3.3, C25H3.7, C26B2.2, C26B9.1, C26B9.6, C26B9.7, C26C6.4, C26D10.3, C26D10.4, C26D10.6, C26E1.1, C26E1.2, C26E6.1, C26F1.3, C27A12.4, C27A2.12, C27A2.7, C27A7.9, C27B7.2, C27D6.3,
C27D8.1, C27D9.2, C27F2.7, C27F2.9, C27H2.2, C27H5.2, C27H6.9, C28A5.2, C28C12.11, C28C12.12, C28D4.5, C28D4.8, C28F5.1, C28H8.2, C28H8.7, C28H8.8, C29A12.1, C29A12.6, C29E4.10, C29E4.12, C29E4.14, C29F5.8, C29F7.1, C29F7.10, C29F7.3,
C29F9.12, C29F9.2, C29G2.1, C29G2.2, C29H12.6, C30A5.16, C30A5.4, C30E1.3, C30E1.4, C30E1.6, C30E1.8, C30F12.3, C30F12.4, C30F12.5, C30F2.2, C30F8.3, C30G12.2, C30G12.6, C30G4.2, C30G4.7, C30G7.3, C30G7.4, C30H6.12, C30H6.8, C31A11.13,
C31B8.1, C31B8.12, C31B8.9, C31E10.1, C31E10.4, C31E10.5, C31E10.6, C31G12.4, C31H1.1, C31H1.5, C31H2.3, C32B5.13, C32B5.6, C32B5.7, C32D5.11, C32D5.12, C32D5.14, C32D5.4, C32D5.7, C32D5.8, C32E12.1, C32E12.4, C32E8.12, C32E8.4, C32E8.9,
C32F10.8, C32H11.3, C33A12.4, C33B4.5, C33C12.12, C33C12.4, C33D3.4, C33D3.5, C33D9.10, C33D9.3, C33D9.6, C33E10.8, C33F10.8, C33G3.4, C33G8.13, C33H5.13, C33H5.16, C34C12.1, C34C12.2, C34C12.9, C34C6.10, C34C6.9, C34D1.4, C34D10.1, C34D4.10,
C34D4.2, C34D4.4, C34E10.10, C34E10.9, C34E11.7, C34F11.2, C34F11.5, C34F6.11, C34F6.5, C34F6.9, C34G6.3, C34H4.1, C35A11.2, C35A11.4, C35A5.10, C35A5.3, C35B1.2, C35B1.8, C35B8.3, C35C5.10, C35C5.9, C35D10.1, C35D10.10, C35D10.3, C35D10.5,
C35D6.3, C35E7.10, C35E7.11, C35E7.5, C35E7.9, C36B1.11, C36B1.13, C36B1.6, C36B1.9, C36B7.1, C36B7.4, C36B7.6, C36B7.8, C36C5.12, C36C5.14, C36C5.15, C36C5.4, C36C9.4, C36E6.2, C36E8.6, C36F7.5, C37A2.8, C37A5.11, C37A5.3, C37A5.5,
C37A5.6, C37C3.1, C37C3.11, C37C3.12, C37C3.2, C37C3.9, C37H5.14, C38C10.3, C38C3.4, C38C3.6, C38C3.7, C38C5.1, C38D4.7, C38D9.13, C38H2.3, C39B10.3, C39B10.4, C39B10.5, C39B5.14, C39D10.5, C39D10.7, C39E6.2, C39E9.12, C39E9.8, C39H7.4,
C40A11.6, C40A11.7, C40C9.4, C40H1.2, C40H1.7, C40H1.9, C41C4.9, C41D11.3, C41D7.1, C41G6.12, C41G6.13, C41G7.15, C41G7.7, C42C1.12, C42C1.3, C42C1.8, C42C1.9, C42D4.18, C42D8.1, C43C3.4, C43D7.8, C43F9.11, C43F9.4, C43F9.5, C43H6.6,
C44B12.3, C44B7.11, C44B7.5, C44B7.7, C44B9.2, C44C1.1, C44C1.6, C44C10.10, C44C10.12, C44C10.15, C44C10.5, C44C10.6, C44C10.9, C44C11.6, C44F1.1, C44H4.8, C44H9.5, C45B11.6, C45B11.9, C45B2.2, C45B2.8, C45E1.5, C45G3.4, C45G9.10, C45G9.14,
C45G9.8, C45G9.9, C45H4.13, C46A5.4, C46C11.4, C46C2.2, C46C2.7, C46E10.3, C46F11.6, C46F4.3, C46G7.1, C46G7.5, C46H11.1, C46H11.2, C46H11.6, C46H11.7, C47A10.16, C47A4.5, C47C12.2, C47D12.2, C47D12.4, C47E12.10, C47E12.12, C47E12.13, C47E12.2,
C47E8.1, C47E8.11, C47E8.9, C47F8.3, C47F8.7, C48B4.11, C48B4.13, C48B4.3, C48B4.6, C48B4.8, C48B6.2, C48D1.1, C48E7.7, C49A1.10, C49A9.1, C49A9.9, C49C3.10, C49C3.15, C49C3.20, C49C3.21, C49C3.7, C49C3.8, C49C3.9, C49C8.1, C49C8.2,
C49F5.8, C49G7.1, C49G7.10, C49G7.12, C49G7.6, C49H3.4, C50A2.7, C50B6.1, C50B6.7, C50B8.4, C50C3.1, C50D2.6, C50E10.1, C50E3.12, C50E3.13, C50E3.15, C50E3.2, C50E3.7, C50F2.1, C50F2.2, C50F2.4, C50F2.5, C50F4.16, C50F4.8, C50F4.9,
C50F7.5, C50H11.13, C50H2.13, C50H2.4, C50H2.5, C50H2.7, C52A11.3, C52A11.5, C52B11.5, C52B9.4, C52D10.1, C52E2.2, C52E4.12, C52E4.7, C52G5.2, C52G5.3, C53A3.1, C53A3.3, C53A5.13, C53B4.2, C53B7.2, C53B7.6, C53C11.5, C53D5.1, C53D5.5,
C53D6.10, C53D6.5, C53D6.8, C53H9.2, C54A12.3, C54C6.11, C54C6.7, C54C8.3, C54D10.3, C54D10.4, C54D10.5, C54D2.6, C54E10.1, C54E10.7, C54E10.8, C54E4.5, C54F6.12, C54F6.18, C54F6.5, C54F6.6, C54G4.2, C54G4.3, C55A1.1, C55A1.4, C55A1.6,
C55A1.7, C55A1.9, C55A6.1, C55A6.10, C55A6.11, C55A6.12, C55A6.3, C55A6.4, C55A6.7, C55B6.1, C55B6.4, C55B7.10, C55B7.11, C55B7.3, C55C3.1, C55C3.7, C55H1.1, C56A3.5, C56E10.3, C56E6.7, C56E6.9, C56G2.15, C56G2.4, C56G2.5, C56G2.9,
cah-1, cah-2, cah-3, cah-5, cal-1, cal-3, cal-4, cal-8, calf-1, calm-1, calu-1, camt-1, cand-1, cank-26, capa-1, car-1, cas-1, cas-2, casy-1, cat-1, cat-6, catp-4, catp-6, cav-1, cbn-1,
cbp-2, cbpl-1, cbs-2, CC8.1, CC8.2, CC8.3, ccb-1, ccch-1, ccch-2, ccdc-149, ccdc-55, ccep-135, ccep-290, ccf-1, ccg-1, ccm-3, ccnk-1, ccpp-1, ccpp-6, cct-1, cct-4, cct-5, cct-7, CD4.5, cdc-26,
cdc-37, cdc-48.1, cdc-48.3, cdc-50.B, cdc-5L, cdc-7, cdf-1, cdf-2, cdgs-1, cdh-10, cdh-3, cdk-2, cdk-5, cdk-7, cdkl-1, cdl-1, cdo-1, cdt-1, CE7X_3.2, cebp-1, cec-1, cec-10, cec-4, cec-6, ced-10,
ced-11, ced-12, ced-13, ced-6, ced-7, cee-1, ceeh-1, ceeh-2, ceh-17, ceh-18, ceh-2, ceh-20, ceh-23, ceh-28, ceh-30, ceh-34, ceh-37, ceh-38, ceh-40, ceh-41, ceh-43, ceh-44, ceh-45, ceh-48, ceh-49,
ceh-5, ceh-54, ceh-57, ceh-6, ceh-63, ceh-7, ceh-8, ceh-83, ceh-85, ceh-88, ceh-99, cepr-104.1, cepr-104.2, cept-2, cest-1.1, cest-12, cest-17, cest-25, cest-28, cest-29, cest-30, cest-33, cest-35.1, cest-35.2, cest-4,
cest-5.1, cest-5.2, cest-6, cest-8, cest-9.1, cest-9.2, cex-1, cex-2, cey-3, cey-4, cfim-2, cfp-1, cft-1, cfz-2, cgh-1, cgr-1, cgt-2, chc-1, chca-1, chch-3, che-1, che-10, che-3, che-7, chil-1,
chil-15, chil-16, chil-17, chil-19, chil-2, chil-22, chil-23, chil-24, chil-26, chil-27, chil-28, chil-4, chil-6, chil-7, chil-8, chin-1, chk-1, chn-1, chp-1, chst-1, cht-3, cht-4, cht-5, cht-6, chtb-2,
chtl-1, chts-1, chw-1, ciao-2B, cic-1, cids-1, cif-1, cil-7, cisd-1, cisd-3.1, cit-1.1, cka-1, ckb-2, ckb-3, ckc-1, cki-2, ckr-1, ckr-2, cks-1, clc-11, clc-13, clc-14, clc-17, clc-19, clc-2,
clc-21, clc-25, clc-26, clc-28, clc-32, clc-33, clc-5, clc-8, cld-1, cld-9, clec-100, clec-107, clec-11, clec-111, clec-113, clec-119, clec-12, clec-121, clec-123, clec-125, clec-13, clec-132, clec-133, clec-134, clec-135,
clec-136, clec-139, clec-140, clec-142, clec-143, clec-145, clec-149, clec-15, clec-156, clec-157, clec-160, clec-164, clec-165, clec-168, clec-17, clec-170, clec-171, clec-173, clec-174, clec-180, clec-181, clec-182, clec-183, clec-184, clec-187,
clec-191, clec-193, clec-195, clec-199, clec-202, clec-205, clec-208, clec-209, clec-212, clec-213, clec-214, clec-215, clec-218, clec-22, clec-221, clec-222, clec-225, clec-230, clec-231, clec-238, clec-240, clec-241, clec-244, clec-245, clec-247,
clec-248, clec-249, clec-250, clec-256, clec-257, clec-262, clec-264, clec-265, clec-27, clec-28, clec-29, clec-3, clec-33, clec-35, clec-38, clec-39, clec-42, clec-43, clec-44, clec-45, clec-46, clec-48, clec-49, clec-51, clec-52,
clec-54, clec-55, clec-56, clec-58, clec-61, clec-62, clec-63, clec-64, clec-65, clec-68, clec-69, clec-7, clec-70, clec-71, clec-74, clec-76, clec-77, clec-8, clec-82, clec-84, clec-85, clec-86, clec-9, clec-93, clec-95,
clec-96, clec-99, clh-2, clhm-1, clic-1, clik-2, clik-3, clip-1, clk-1, clp-10, clp-8, clp-9, clpf-1, clpr-2, clpr-3, clpr-4, cls-1, cls-2, clsp-1, clx-1, cmk-1, cmt-1, cmtr-1, cnc-1, cnc-10,
cnc-2, cnc-4, cnc-5, cnc-6, cnc-7, cnc-9, cnd-1, cnk-1, cnnm-4, cnp-2, cnp-3, cnx-1, coa-3, coa-5, coa-6, coel-1, cof-2, cog-1, cogc-6, coh-1, coh-4, col-10, col-101, col-105, col-109,
col-111, col-113, col-114, col-115, col-121, col-124, col-130, col-133, col-135, col-138, col-14, col-141, col-142, col-143, col-144, col-145, col-151, col-152, col-154, col-156, col-161, col-163, col-168, col-169, col-173,
col-177, col-182, col-183, col-185, col-187, col-34, col-37, col-38, col-40, col-41, col-43, col-47, col-48, col-50, col-51, col-52, col-53, col-54, col-56, col-60, col-61, col-63, col-64, col-65, col-68,
col-7, col-74, col-79, col-81, col-83, col-86, col-87, col-88, col-91, col-96, col-99, comt-1, copa-1, cope-1, copg-1, coq-1, coq-3, coq-6, coq-8, cosa-1, cox-14, cox-15, cox-5B, cox-6C, cpb-2,
cpd-1, cpd-2, cpf-2, cpg-20, cpg-23, cpg-7, cpg-9, cpin-1, cpl-1, cpn-4, cpna-3, cpna-4, cpna-5, cps-6, cpsf-2, cpsf-3, cpt-2, cpt-3, cpt-5, cpx-1, cpx-2, cpz-2, cra-1, crb-1, crh-2,
cri-1, cri-3, crmb-1, crml-1, crn-4, crn-6, cror-1, cror-2, csb-1, csn-1, csn-2, csn-3, csn-4, csn-5, csnk-1, csp-2, csr-1, cst-1, ctbp-1, cTel3X.1, cth-1, cth-2, ctnb-1, ctr-9, ctsa-3.1,
ctsa-3.2, ctsa-4.1, ctsa-4.2, cubn-1, cul-1, cul-4, cup-14, cup-16, cup-5, cus-2, cut-1, cut-3, cut-4, cut-6, cuti-1, cutl-10, cutl-11, cutl-15, cutl-16, cutl-17, cutl-20, cutl-23, cutl-26, cutl-27, cutl-28,
cutl-8, cwn-1, cwp-2, cwp-3, cwp-5, cya-1, cyb-1, cyc-1, cyc-2.1, cyc-2.2, cyd-1, cyk-1, cyk-3, cyk-7, cylc-1, cyn-15, cyn-7, cyn-9, cyp-13A11, cyp-13A3, cyp-13A7, cyp-14A1, cyp-14A2, cyp-14A3, cyp-23A1,
cyp-25A6, cyp-31A2, cyp-32B1, cyp-33A1, cyp-33C1, cyp-33C5, cyp-33C9, cyp-33D1, cyp-33E2, cyp-33E3, cyp-34A1, cyp-34A2, cyp-34A6, cyp-34A7, cyp-34A8, cyp-34A9, cyp-35A1, cyp-35A3, cyp-35C1, cyp-35D1, cyp-37B1, cysl-1, cysl-3, cytb-5.1, cyts-1,
cyy-1, D1005.4, D1007.3, D1022.2, D1022.3, D1025.10, D1025.11, D1037.1, D1044.4, D1044.5, D1044.7, D1046.16, D1046.4, D1053.4, D1054.1, D1054.10, D1054.18, D1054.3, D1079.1, D1081.11, D1081.12, D1081.3, D1081.4, D1081.5, D1081.6,
D1086.1, D1086.10, D1086.18, D1086.19, D1086.2, D1086.6, D1086.8, D1086.9, D2005.7, D2007.2, D2007.3, D2023.1, D2023.4, D2024.5, D2030.12, D2030.2, D2030.3, D2030.7, D2030.8, D2045.5, D2062.13, D2062.5, D2092.10, D2096.10, D2096.12,
D2096.13, D2096.5, D2096.7, daam-1, daao-1, dach-1, daf-10, daf-11, daf-15, daf-16, daf-19, daf-2, daf-36, daf-37, daf-38, daf-4, daf-42, daf-5, daf-6, dao-3, dap-3, dars-1, dars-2, daz-1, dbd-10,
dbd-12, dbd-15, dbd-17, dbd-2, dbd-20, dbd-3, dbd-4, dbd-6, dbd-9, dbn-1, DC2.5, dcaf-13, dcar-1, dcr-1, dct-1, dct-12, dct-13, dct-18, dct-7, dct-8, dct-9, ddb-1, ddl-2, ddl-3, ddn-1,
ddn-2, ddo-3, ddr-1, ddr-2, ddx-17, ddx-19, ddx-27, deb-1, decr-1.1, deg-3, degl-2, del-1, del-10, del-2, del-5, del-6, del-8, del-9, delm-1, delm-2, denn-4, deps-1, des-2, dgat-2, dgk-1,
dgk-5, dgn-2, dgtr-1, DH11.2, dhcr-7, dhhc-1, dhhc-10, dhhc-12, dhhc-2, dhhc-4, dhhc-6, dhhc-9, dhp-1, dhp-2, dhs-12, dhs-15, dhs-16, dhs-17, dhs-19, dhs-21, dhs-25, dhs-26, dhs-27, dhs-4, dhs-5,
dhs-8, dhs-9, dib-1, die-1, dif-1, dip-2, disl-2, dkc-1, dkf-1, dkf-2, dlat-1, dlc-1, dlc-3, dlc-6, dlgr-1, dlst-1, dmd-3, dmd-6, dmd-8, dmd-9, dmsr-14, dmsr-15, dmsr-16, dmsr-2, dmsr-3,
dmsr-4, dmsr-5, dmsr-6, dna-2, dnc-2, dnc-3, dnc-4, dnj-1, dnj-10, dnj-11, dnj-17, dnj-19, dnj-2, dnj-20, dnj-21, dnj-23, dnj-25, dnj-26, dnj-29, dnj-30, dnj-8, dnj-9, dnpp-1, dnsn-1, dock-11,
dod-17, dod-19, dod-20, dod-21, dod-23, dod-24, dod-3, dohh-1, dolk-1, dop-2, dop-5, dop-6, dos-2, dos-3, dot-1.4, dpf-5, dpff-1, dpl-1, dpm-1, dpr-1, dpt-1, dpy-1, dpy-18, dpy-2, dpy-22,
dpy-27, dpy-3, dpy-31, dpy-5, dpy-6, drag-1, drap-1, drd-50, drh-1, drh-3, droe-4, drp-1, drr-1, dsc-1, dsh-1, dsh-2, dsl-1, dsl-4, dsl-5, dsl-7, dss-1, duo-2, dur-1, dut-1, dxbp-1,
DY3.8, dyf-1, dyf-17, dyf-2, dyf-3, dyf-4, dyf-6, dyf-7, dyla-1, dylt-1, dylt-3, E01G4.5, E01G6.2, E02A10.3, E02C12.10, E02C12.11, E02C12.12, E02C12.9, E02D9.1, E02H1.6, E02H4.6, E02H4.7, E02H9.1, E02H9.7, E03H12.4,
E03H4.2, E03H4.3, E03H4.4, E03H4.8, E04A4.3, E04F6.15, E04F6.8, E04F6.9, eak-3, eak-6, ears-2, eat-16, eat-2, eat-5, ebp-1, ech-1.2, ech-2, ech-4, ech-6, ecps-1, ecps-2, EEED8.12, EEED8.18, EEED8.2, EEED8.3,
EEED8.4, eef-1A.1, eef-1B.1, eef-1G, eel-1, efhc-1, efhd-1, efl-3, efn-2, EGAP4.1, EGAP9.3, egc-1, egc-2, egg-3, egg-6, egl-13, egl-17, egl-2, egl-21, egl-26, egl-27, egl-3, egl-30, egl-4, egl-45,
egl-46, egl-47, egl-5, egl-6, egl-9, ehbp-1, ehn-3, eif-1, eif-2A, eif-2Bepsilon, eif-2beta, eif-2Bgamma, eif-2D, eif-3.C, eif-3.D, eif-3.G, ekl-7, elac-2, elf-1, elo-2, elo-3, elo-5, elo-6, elo-7, elpc-3,
elt-2, elt-3, elt-4, elt-6, elt-7, emb-1, emb-27, emb-8, emb-9, emc-1, emc-3, emg-1, emr-1, endu-1, enee-1, ensa-1, ensh-1, ent-1, ent-4, ent-6, ent-7, eol-1, eor-1, epac-1, epc-1,
epg-4, epg-6, epg-8, epg-9, epic-1, eps-8, ercc-1, erfa-1, ergi-1, ergi-2, ergi-3, eri-6, erp-44.2, erp-44.3, esyt-2, etfb-1, etfr-1, ethe-1, etr-1, ets-4, ets-5, eva-1, evl-18, exc-12, exc-13,
exc-14, exc-5, exc-6, exc-7, exo-3, exoc-7, exos-2, exos-3, exos-4.1, exos-7, exp-1, exp-2, eya-1, eyg-1, E_BE45912.2, F01D5.10, F01D5.8, F01E11.17, F01E11.3, F01F1.11, F01F1.2, F01F1.3, F01G10.9, F01G12.1, F02A9.7,
F02C12.2, F02D10.3, F02D8.4, F02E11.4, F02E11.7, F02E9.10, F02E9.5, F02H6.2, F02H6.3, F02H6.71, F07A11.5, F07B10.4, F07B7.1, F07B7.14, F07C3.16, F07C3.3, F07C4.10, F07C4.11, F07C6.6, F07D3.3, F07E5.12, F07E5.4, F07E5.8, F07E5.9, F07F6.2,
F07F6.7, F07G11.1, F07G11.7, F07G6.10, F07G6.2, F07G6.3, F07G6.5, F07G6.8, F07H5.10, F07H5.13, F08A8.5, F08B12.4, F08D12.4, F08D12.7, F08F1.3, F08F3.6, F08F3.8, F08F8.6, F08F8.7, F08F8.9, F08G12.11, F08G2.4, F08G2.5, F08G2.8, F08H9.2,
F09A5.2, F09B12.7, F09B9.4, F09C6.12, F09C6.13, F09C6.16, F09C8.2, F09E10.7, F09E5.11, F09F7.5, F09F9.5, F09G2.1, F09G2.2, F09G2.8, F10A3.12, F10A3.16, F10A3.17, F10C1.1, F10C1.3, F10C2.3, F10D11.2, F10D2.10, F10D2.8, F10D7.3, F10D7.4,
F10D7.5, F10E7.1, F10E7.11, F10E7.3, F10E9.11, F10E9.12, F10E9.3, F10E9.5, F10G2.1, F10G2.7, F10G7.6, F10G7.9, F10G8.1, F10G8.2, F11A5.16, F11A5.6, F11A5.9, F11A6.15, F11C1.10, F11C1.9, F11C7.2, F11D11.21, F11D11.4, F11D5.1, F11D5.5,
F11D5.7, F11E6.10, F11E6.4, F11E6.8, F11E6.9, F12A10.1, F12A10.6, F12E12.6, F12F6.8, F13A2.1, F13A2.10, F13A2.5, F13A2.6, F13A2.9, F13A7.11, F13B12.7, F13B6.1, F13B6.2, F13B9.2, F13C5.5, F13D12.3, F13D12.8, F13E6.2, F13E9.5, F13G3.12,
F13G3.6, F13G3.7, F13H10.3, F13H8.1, F13H8.12, F13H8.6, F13H8.8, F14B4.1, F14B6.6, F14B8.4, F14B8.5, F14B8.6, F14D2.11, F14D2.14, F14D7.14, F14D7.18, F14E5.2, F14F3.4, F14F7.4, F14F7.7, F14F8.8, F14F8.9, F14F9.3, F14F9.4, F14F9.5,
F14F9.8, F14H12.2, F14H12.6, F14H12.7, F14H12.8, F14H3.15, F15A4.10, F15A4.5, F15B10.3, F15B9.6, F15D3.5, F15D4.4, F15D4.5, F15D4.6, F15E6.10, F15E6.3, F15E6.4, F15E6.5, F15E6.9, F15G9.1, F15G9.2, F15H10.10, F15H10.8, F15H10.9, F16B12.1,
F16B12.7, F16B3.2, F16B4.3, F16B4.6, F16C3.1, F16C3.2, F16G10.1, F16G10.11, F16G10.14, F16G10.15, F16G10.2, F16G10.3, F16G10.7, F16H6.10, F16H6.3, F16H6.5, F16H6.6, F16H6.7, F16H6.8, F16H6.9, F17A9.4, F17B5.1, F17B5.6, F17B5.8, F17C11.1,
F17C11.11, F17C11.6, F17C8.3, F17C8.6, F17C8.9, F17E5.2, F17E9.15, F17E9.16, F17E9.2, F17E9.3, F17H10.2, F18A1.7, F18A11.2, F18A12.7, F18C5.10, F18C5.5, F18E3.12, F18E3.13, F18E9.4, F18E9.8, F18G5.1, F18G5.5, F18G5.6, F19B10.11, F19B10.2,
F19B10.3, F19B10.4, F19B10.5, F19B10.6, F19B2.5, F19B2.6, F19B6.1, F19C6.5, F19C7.5, F19C7.6, F19G12.8, F19H6.5, F20A1.2, F20A1.8, F20B10.3, F20B6.4, F20B6.5, F20C5.5, F20C5.6, F20C5.7, F20D6.10, F20D6.11, F20D6.12, F20D6.5, F20D6.6,
F20E11.17, F20E11.18, F20G2.3, F20G2.5, F21A3.3, F21A9.1, F21C10.11, F21C10.13, F21C10.3, F21C10.4, F21D12.3, F21D9.11, F21D9.2, F21D9.3, F21E9.2, F21E9.6, F21F3.6, F21F8.5, F21G4.1, F21H12.2, F21H12.3, F21H7.12, F21H7.2, F22B3.7, F22B5.10,
F22B5.4, F22B5.5, F22B7.9, F22D6.15, F22D6.9, F22E12.1, F22E12.3, F22E5.11, F22E5.12, F22E5.13, F22E5.21, F22E5.6, F22E5.8, F22E5.9, F22F1.2, F22F1.3, F22F4.5, F22F7.2, F22G12.3, F22G12.4, F22H10.2, F22H10.3, F22H10.4, F22H10.5, F23A7.3,
F23A7.4, F23A7.8, F23B2.10, F23C8.1, F23C8.11, F23C8.13, F23C8.3, F23C8.8, F23D12.1, F23D12.10, F23D12.11, F23D12.2, F23D12.3, F23D12.7, F23F1.10, F23F1.2, F23F1.4, F23F12.3, F23G4.1, F23H11.4, F23H11.5, F23H11.7, F23H12.3, F25A2.1, F25B3.4,
F25B4.4, F25B4.8, F25B5.5, F25D1.5, F25D1.8, F25E2.2, F25E5.16, F25E5.2, F25E5.5, F25E5.9, F25F8.1, F25G6.9, F25H2.3, F25H5.10, F25H8.2, F25H9.2, F25H9.7, F26A1.14, F26A1.6, F26A1.7, F26A1.8, F26A3.7, F26B1.5, F26B1.8, F26D10.13,
F26D11.12, F26D11.13, F26D2.10, F26D2.13, F26D2.15, F26D2.16, F26E4.3, F26E4.7, F26F12.3, F26F12.5, F26F12.8, F26F2.1, F26F2.10, F26F2.13, F26F2.2, F26F2.4, F26F2.5, F26F2.9, F26F4.8, F26G1.10, F26G1.11, F26G1.3, F27C1.1, F27C1.11, F27C1.2,
F27C1.3, F27C8.3, F27D4.4, F27D9.12, F27D9.3, F27D9.4, F27D9.7, F27E5.3, F27E5.7, F28A10.2, F28A10.4, F28A10.5, F28A10.7, F28A10.8, F28A10.9, F28B1.5, F28B1.9, F28B12.1, F28B3.10, F28C10.1, F28C6.10, F28D1.6, F28F5.4, F28F8.7, F28F8.9,
F28F9.3, F28G4.2, F28G4.3, F28G4.4, F28H1.1, F28H6.4, F28H6.6, F28H6.8, F29A7.3, F29A7.4, F29A7.5, F29B9.11, F29B9.5, F29C4.4, F29D10.2, F29D10.3, F30A10.11, F30A10.13, F30A10.14, F30A10.15, F30A10.9, F30F8.10, F30H5.3, F30H5.5, F31A3.3,
F31A9.2, F31B9.2, F31B9.3, F31C3.6, F31D4.5, F31D5.6, F31E3.12, F31E3.2, F31E3.6, F31E8.4, F31E8.5, F31E9.3, F31E9.6, F31F4.17, F31F7.1, F32A5.8, F32A7.8, F32B4.2, F32B4.5, F32B5.3, F32B5.6, F32B6.4, F32D1.3, F32D8.2, F32D8.8,
F32E10.8, F32E10.9, F32G8.2, F32H2.10, F32H2.7, F32H5.3, F32H5.4, F33A8.4, F33C8.4, F33D11.1, F33D11.10, F33D11.6, F33D11.7, F33D4.4, F33E2.10, F33E2.4, F33E2.5, F33G12.7, F33H12.1, F33H12.7, F33H2.6, F34D10.3, F34H10.1, F34H10.2, F34H10.3,
F34H10.4, F34H10.5, F35A5.2, F35B3.7, F35C11.3, F35C11.5, F35C11.6, F35C8.5, F35D2.2, F35D2.3, F35E12.10, F35E12.6, F35E2.1, F35E2.2, F35E2.5, F35E8.10, F35E8.13, F35E8.4, F35E8.7, F35E8.9, F35F10.7, F35F11.3, F35G12.12, F35G2.3, F35H10.6,
F35H12.7, F35H8.1, F35H8.12, F35H8.2, F36A2.12, F36A2.14, F36A4.2, F36A4.4, F36D1.13, F36D1.14, F36D1.15, F36D1.5, F36D3.14, F36D3.4, F36D3.5, F36D4.4, F36D4.7, F36F2.2, F36G3.1, F36G3.2, F36G9.3, F36G9.7, F36H12.15, F36H12.16, F36H12.17,
F36H12.4, F36H12.5, F36H2.5, F36H5.10, F36H5.8, F36H9.1, F36H9.4, F36H9.5, F36H9.7, F36H9.8, F37A4.6, F37A8.1, F37A8.5, F37B12.3, F37B4.10, F37C12.10, F37C12.14, F37C12.18, F37C12.21, F37C4.6, F37C4.7, F37D6.3, F37H8.2, F37H8.7, F38A1.11,
F38A1.15, F38A5.8, F38A6.4, F38B6.2, F38B6.3, F38B6.4, F38B6.7, F38B6.8, F38B7.3, F38C2.7, F38E1.3, F38E11.6, F38H4.3, F39B2.3, F39B2.5, F39E9.7, F39F10.2, F39F10.3, F39F10.4, F39H11.1, F39H12.3, F39H2.3, F40A3.4, F40A3.6, F40B5.2,
F40C5.1, F40D4.12, F40E12.2, F40E3.5, F40E3.7, F40F11.3, F40F12.3, F40F12.9, F40F8.1, F40F8.3, F40F8.4, F40G12.10, F40G12.11, F40G12.4, F40G12.7, F40G12.9, F40G9.17, F40G9.18, F40G9.19, F40G9.6, F40H3.3, F40H3.6, F40H6.5, F41B4.3, F41C3.1,
F41C3.11, F41C3.2, F41C3.7, F41C3.8, F41C6.6, F41C6.7, F41D3.6, F41D3.9, F41D9.2, F41E6.1, F41E6.5, F41E6.8, F41E7.6, F41G3.10, F41G3.19, F41G3.2, F41G3.20, F41G3.5, F41G4.4, F41G4.5, F41G4.8, F41H10.9, F41H8.1, F42A10.5, F42A10.7,
F42A6.2, F42A6.5, F42A8.1, F42A9.6, F42A9.8, F42C5.6, F42D1.4, F42E11.3, F42E8.1, F42G10.1, F42G2.2, F42G2.5, F42G4.7, F42G8.8, F42H10.3, F42H11.1, F43C11.1, F43C11.10, F43C11.11, F43C11.5, F43C11.7, F43C9.1, F43C9.2, F43D2.6, F43E2.9,
F43G6.10, F43G6.16, F43G6.17, F43G6.4, F43G9.13, F43G9.4, F43H9.4, F44A2.7, F44A6.4, F44A6.5, F44B9.10, F44B9.2, F44B9.8, F44D12.2, F44E2.3, F44E2.4, F44E5.15, F44E5.2, F44E7.12, F44E7.3, F44E7.5, F44E7.7, F44F1.4, F44F4.15, F44F4.3,
F44F4.9, F44G3.7, F44G4.5, F44G4.7, F45C12.9, F45D11.1, F45D3.1, F45D3.2, F45D3.3, F45E1.2, F45E1.4, F45E1.5, F45E12.6, F45F2.10, F45F2.11, F45G2.8, F46A8.11, F46A8.3, F46A8.5, F46A9.1, F46B3.1, F46B3.9, F46B6.10, F46B6.4, F46B6.6,
F46B6.9, F46C3.2, F46C3.7, F46C5.10, F46C5.2, F46C8.1, F46C8.8, F46E10.2, F46E10.3, F46F11.1, F46F2.3, F46F3.3, F46F5.1, F46F5.11, F46F5.12, F46F5.13, F46F5.5, F46G10.2, F46G11.2, F46G11.4, F46G11.6, F46H5.7, F47B10.3, F47B10.4, F47B3.1,
F47B3.4, F47B3.6, F47B7.2, F47B7.6, F47B8.10, F47B8.13, F47B8.2, F47B8.3, F47C12.12, F47C12.8, F47D12.7, F47D2.11, F47E1.1, F47E1.2, F47E1.5, F47F2.1, F47F2.2, F47F2.3, F47G3.4, F47G4.4, F47G9.4, F48A11.2, F48A11.4, F48A9.2, F48B9.1
